microRNA set: GGGCAUG
Species: Homo sapiens
Database: miEAA, miRBase Seed family mature

microRNAs (2):
- hsa-miR-4253
- hsa-miR-6862-5p
